Gene set: cortical protein anchoring (GO:0032065)
Species: Drosophila melanogaster
Database: FlyEnrichr library GO Biological Process GeneRIF
Set type: genes linked to the term through PubMed papers that mention both

Genes (10):
- mon2 (monensin sensitivity 2)
- Nup98-96 (Nucleoporin 98-96kD)
- baz (bazooka)
- par-1 (par-1)
- 14-3-3epsilon (14-3-3epsilon)
- Klp10A (Kinesin-like protein at 10A)
- Rae1 (Rae1)
- osk (oskar)
- Moe (Moesin)
- scra (scraps)
